Relations of Homo sapiens PPP1R37 in curated interaction databases, through Pathway Commons

PPP1R37 interacts with ATG16L1 (BioGRID) [PMID 37689310]; ATG9A (BioGRID) [PMID 34369648]; BEND7 (IntAct/BioGRID) [PMID 16189514, 32296183]; CALR (BioGRID) [PMID 35831314]; CDH1 (BioGRID) [PMID 25468996]; DCAF15 (BioGRID) [PMID 31452512]; DCP1A (IntAct/BioGRID) [PMID 26496610]; EBAG9 (BioGRID) [PMID 34079125]; FOXH1 (IntAct/BioGRID) [PMID 32296183]; GOLGA1 (BioGRID) [PMID 34079125]; HNRNPCL2 (IntAct/BioGRID) [PMID 32296183]; HNRNPH1 (BioGRID) [PMID 26760575]; HRAS (BioGRID) [PMID 30639242]; KRAS (BioGRID) [PMID 30639242]; KRTAP6-3 (BioGRID) [PMID 32296183]; LAMTOR1 (BioGRID) [PMID 34079125]; MYC (BioGRID) [PMID 29467282]; PATZ1 (IntAct/BioGRID) [PMID 32296183]; PPP1CA (BIND/IntAct/BioGRID) [PMID 15231748, 19389623, 26186194, 27880917, 28330616, 28514442 and 1 more]; PPP1CB (IntAct/BioGRID) [PMID 28330616]; RAB11A (BioGRID) [PMID 34079125, 37232246]; RAB25 (BioGRID) [PMID 37232246]; RAB35 (BioGRID) [PMID 34079125]; RAB4A (BioGRID) [PMID 34079125, 37232246]; RAB5A (BioGRID) [PMID 34079125].
PPP1R37 interacts with RAB9A (BioGRID) [PMID 34079125]; RBMY1F (IntAct/BioGRID) [PMID 32296183]; RBMY1J (IntAct/BioGRID) [PMID 32296183]; RBPMS2 (IntAct/BioGRID) [PMID 32296183]; S100A2 (BioGRID) [PMID 33961781]; SEH1L (IntAct/BioGRID) [PMID 26496610]; STX6 (BioGRID) [PMID 34079125]; STX7 (BioGRID) [PMID 34079125]; TFRC (BioGRID) [PMID 34709727]; TGOLN2 (IntAct/BioGRID) [PMID 29568061]; ZMYND19 (BioGRID) [PMID 16189514]; ZNF764 (IntAct/BioGRID) [PMID 32296183]; ZNF837 (IntAct/BioGRID) [PMID 32296183].